# MAPKAPK3

Organism: Homo sapiens
Source: Harmonizome dataset PhosphoSitePlus Substrates of Kinases
Set type: kinase
Association: substrate-kinase associations from low-throughput or high-throughput phosphoproteomics data
Measurement: association by data aggregation

mitogen-activated protein kinase-activated protein kinase 3. This gene encodes a member of the Ser/Thr protein kinase family. This kinase functions as a mitogen-activated protein kinase (MAP kinase)- activated protein kinase. MAP kinases are also known as extracellular signal-regulated kinases (ERKs), act as an integration point for multiple biochemical signals. This kinase was shown to be activated by growth inducers and stress stimulation of cells. In vitro studies demonstrated that ERK, p38 MAP kinase and Jun N-terminal kinase were all able to phosphorylate and activate this kinase, which suggested the role of this kinase as an integrative element of signaling in both mitogen and stress responses. This kinase was reported to interact with, phosphorylate and repress the activity of E47, which is a basic helix-loop-helix transcription factor known to be involved in the regulation of tissue-specific gene expression and cell differentiation. Alternate splicing results in multiple transcript variants that encode the same protein. [provided by RefSeq, Sep 2011] (NCBI Entrez Gene Database, 7867)

Genes (1):
BECN1

Link: http://www.ncbi.nlm.nih.gov/gene/7867
